Organism: Homo sapiens
Source: Rat Genome Database disease ontology annotations
Evidence codes: IAGP association of genotype and phenotype

Genes annotated directly (1):
- FZR1 (fizzy and cell division cycle 20 related 1): IAGP from ClinVar; IAGP from OMIM; IAGP from ClinVar PMID:25741868; 1 more

Disease: developmental and epileptic encephalopathy 109
A developmental and epileptic encephalopathy characterized by onset of various types of seizures in the first months or years of life that has material basis in heterozygous mutation in the FZR1 gene on chromosome 19p13.
Identifier: DOID:0070378
Synonyms: DEE109; FZR1-RELATED CONDITION
Parent terms: is a autosomal dominant disease; is a developmental and epileptic encephalopathy
